Organism: Homo sapiens
Source: Enrichr library Elsevier Pathway Collection
Set type: genes taking part in a curated pathway
Resource: http://www.transgene.ru/disease-pathways/

Genes (37):
TBXA2R, PDPK1, GNAI1, ITPR1, MAPK1, GNA13, MYLK, RHOA, GNAI3, MAP2K2, GNAO1, ROCK1, HTR2A, ARHGEF1, ARHGEF12, BRAF, ADRA1B, PLCG1, EDNRB, PLCB1, ACTG2, GNA15, CALD1, MAPK3, GNA11,
EDN3, EDN1, EDNRA, GNAQ, RAF1, RASGRF1, MAP2K1, ACTA2, LTB4R, GNAI2, PPP1R14A, RASGRP1

Gene set: Contraction Due Vasospasm
